# CDX1 (caudal type homeobox 1)

Organism: Homo sapiens
Source: ChEA3 tissue library, lymphatic
Content: genes co-expressed with the factor in samples of this tissue

Co-expressed genes (300):
CXorf49, CXorf49B, RP11-402P6.9, AC092573.2, TRAJ53, RP11-403F21.4, FAM25A, TRAJ54, SPINK7, RP11-100G15.10, TRBV27, LDC1P, RPL29P23, NKX2-1, KLF17P2, MAZ, RP11-794P6.2, AGAP13P, RP11-157F24.1, ANTXRLP1, PRSS3P3, OR7E106P, TRAV8-5, TRBV11-1, OR10G2,
LMO7DN, GJB4, ACSM5P1, TRBV11-3, TRAV8-3, SFTA3, AC090958.5, MS4A15, RHOXF1P1, MUC22, RP5-875O13.6, MED28P7, RP11-645C24.4, RP11-1221G12.2, OR3A3, RP11-1396O13.1, LY6L, OR10R3P, OR10R2, RP11-294C11.3, FGF10, ENPP7P14, LGALS17A, CALML3, RP11-119F19.4,
TG, LAT, ANKRD62P1, ANKFN1, RNASE7, RP11-466F5.6, IGHVII-44-2, NFATC3, RP11-402P6.13, ADIPOQ, AC243587.1, HMGN2P5, RP11-404O13.4, RP11-551L14.8, RP3-370M22.8, TRDJ2, AC007389.1, RP11-613H2.1, KRTAP5-11, HMGN2P28, ANTXRL, OR5E1P, MCRIP2P1, PPP2R2D, OVOL1,
AC131097.4, RP11-451G4.2, CLCA4, RP11-248C1.3, FAM25BP, RP13-16H11.9, LMO7, CCL27, BCORP1, ENPP7P3, RP6-24A23.6, BLID, DEFA10P, FAM86HP, HCG9P5, ANXA8L1, IGHV3-35, OR1R1, UBE2Q2P11, FAM238B, CTD-2104P17.1, LIAT1, ENPP7P7, IDSP1, PADI6,
RP11-15B24.3, DEFT1P2, RP11-204M4.2, RP11-192I24.1, TRAJ42, MAPK15, RP11-69A21.2, NLRP3P1, RP11-508N22.9, OFD1P6Y, BMP8A, CA3, LRRC77P, PGAM2, FAM86FP, RP11-81A22.5, GREP1, AC007228.8, ENPP7P2, ZNF337, RP11-141C7.5, H1-12P, IRX1, ZNF512, VENTXP6,
CPHL1P, GKN3P, RP11-643G16.4, AL450992.6, PRIM2, IGLL1, KRT13, RP11-274B21.12, AC003958.1, KRT41P, ATP6AP1L, RP11-301M17.1, CCDC33, PTH, RPL7P42, DUXAP6, LCT, CYP4F32P, PAX9, ERLEC1P1, GPR61, MYH7, PAGE2B, LY6D, BRWD1P2,
ADAM6, AC007365.4, TTC36, RP11-986G18.3, SSUH2, FGF11, ANKRD20A7P, C20orf204, OR2A4, SPDYE18, FOXE1, RP4-533D7.3, KIZ, ANOS2P, PRSS3, SUZ12P1, ZNF839, STARD5, RIOX1, RP5-1065J22.4, XXBAC-B33L19.15, CHST4, CYP4F35P, RP11-392E22.9, ECEL1P2,
AC092835.2, GAS2L1P2, RPSAP41, KCNE5, MLLT11, CHFR, PTP4A1P6, KIF28P, WEE2, VIPR2, HMGB3P20, TRAJ18, CCDC179, RP11-206L10.8, IQSEC3, TEX21P, NCBP2L, RP11-346J10.2, HAUS5, SPDYE15, WASHC2FP, RP11-475I24.9, AC006116.20, RP11-89K11.1, TSGA10IP,
RP11-815J4.6, AC093063.2, AC002519.6, CHMP4A, OR1D3P, CTC-281F24.5, TDH, AP002884.2, RP11-885B4.2, CTD-2545G14.7, OR52V1P, CTC-344H19.6, FAM238A, CFAP99, GUSBP8, MKRN3, HLA-J, SVIL2P, RP11-747H12.3, GLUD1P6, OR7E126P, MIPEPP3, AC130709.1, ZNRF1, RP1-302G2.5,
AP000304.12, PGBD4P3, HNRNPCP2, ANKRD18A, SAPCD1, ENPP7P1, HMGN2P36, IL36RN, STPG4, RP11-157L3.6, C1QTNF3-AMACR, AGAP7P, TRIM26BP, CDIPTOSP, TRPM5, FIGNL2, ZNF718, RP11-106M3.2, RP11-303G3.6, CEP164P1, FADD, RGPD3, MYCN, RP13-726E6.2, RP11-15H20.8,
AC005042.3, FUT4, TMEM265, CT62, RP11-502M1.1, KRT128P, DNAJB13, CTD-2313N18.7, ADPRHL1, RP1-172N19.1, CCDC183, RP1-73A14.1, MYOM3, ENPP7P4, HMGN2P30, NEURL4, CTD-2547E10.6, BMS1P2, RP1-274L7.4, TUBA1B, RP11-218E15.1, ZNF550, SPRR3, DEFB109B, ZNF154,
CTB-161M19.2, RNASE11, RP3-465N24.5, TMEM139, HEATR4, TMEM61, AC090774.2, TBC1D26, CRNN, MYL6B, ATG101, RP11-100G15.12, HOXA10, CBR3, THTPA, NBPF5P, AC068279.3, SHQ1, LARP6, RP11-401E9.3, RP11-392E22.5, SLC71A3P, SPRR2A, FAM236A, RPL23AP2
